Set: PHACTR4
Species: Homo sapiens
Database: Harmonizome dataset Pathway Commons Protein-Protein Interactions
Description: phosphatase and actin regulator 4. This gene encodes a member of the phosphatase and actin regulator (PHACTR) family. Other PHACTR family members have been shown to inhibit protein phosphatase 1 (PP1) activity, and the homolog of this gene in the mouse has been shown to interact with actin and PP1. Multiple transcript variants encoding different isoforms have been found for this gene. [provided by RefSeq, Jul 2008] (NCBI Entrez Gene Database, 65979)
Link: http://www.ncbi.nlm.nih.gov/gene/65979
Set type: interacting protein
Association: protein-protein associations from low-throughput or high-throughput protein-protein interaction data
Measurement: association by data aggregation

Genes (189):
ACTB, ACTG1, ACTN1, ACTN4, ACTR1A, ADD1, AGR2, AKR7A2, AKT1, ANXA1, ANXA11, ANXA2, ANXA4, ANXA6, ANXA7, AP1B1, AP2A2, AP2B1, AP3S1, APOL2, APP, ARF1, ARF4, ARHGEF10L, ARPC3,
ATP1A1, ATP1B3, BPNT1, BZW1, CALM1, CAMK2G, CAND1, CAPZA1, CAPZB, CD44, CD63, CD9, CDC42, CDC42BPB, CDCP1, CFL1, CLINT1, CLTA, CLTC, COBLL1, COPB1, COPG2, COPZ1, CSE1L, CST4,
CSTA, CTNNA1, DNM2, DOCK1, DOCK5, DSTN, DTYMK, EHD1, EIF3M, ELAVL1, ENO1, EPB41, EPB41L1, EPB41L2, EPCAM, EZR, FCHO2, FLNA, FLNB, FLNC, G3BP1, GBE1, GET3, GPA33, GRB2,
HLA-A, IGF2BP2, ILF3, IQGAP1, IQGAP2, ITGA2, ITGA3, ITGA6, ITGAV, ITGB1, ITGB4, ITGB5, IWS1, KIF5A, KIF5B, KPNB1, KRAS, LAMP1, LDHA, LIMS1, LPCAT2, MAPRE1, MARCKS, MCAM, MIF,
MOGS, MSN, MUC13, MX1, MYH14, MYH9, MYL12A, MYL12B, MYL6, MYL6B, MYO1A, MYO1D, NAP1L4, NPM1, NRF1, NUDC, PDCD10, PFKL, PFKM, PFKP, PIP, PITPNB, PKM, PLA2G4A, PLCB3,
PLEC, PPP1CA, PPP1CC, PRKDC, PTGES2, PTTG1IP, RAB11A, RAB12, RAB14, RAB15, RAB1A, RAB5A, RAB5B, RAB5C, RAB6A, RAB7A, RAB8A, RAC1, RAC2, RACK1, RAD21, RDX, RHOB, RHOC, RRAS,
RSU1, S100A9, SAR1B, SDCBP, SEPTIN11, SEPTIN2, SEPTIN7, SEPTIN9, SERPINH1, SH3KBP1, SLC1A5, SLC25A11, SLC2A1, SLC2A14, SLC2A3, SLC7A1, SLK, SNRPD3, SNX2, SORBS1, SPTAN1, SPTBN1, SRP14, SRP68, SRP72,
SSRP1, STX7, SYNGR2, TFRC, TOMM34, TOMM70, TRIM28, UBC, UBQLN2, VPS4B, VSNL1, VTA1, WASF2, WASHC4
